Regulator (lncRNA or gene): miR-125b-5p
Species: Homo sapiens
Database: LncTarD

Negatively regulated targets (1):
- HOTTIP (HOXA distal transcript antisense RNA): Hepatocellular carcinoma, sponge, cell proliferation(+);cell metastasis(+); PMID 25424744
